# negative regulation of synaptic transmission, glutamatergic (GO:0051967)

Organism: Homo sapiens
Source: miEAA, GO Annotations indirect mature

microRNAs (61):
- hsa-miR-3177-5p
- hsa-miR-192-5p
- hsa-miR-146b-5p
- hsa-miR-6749-3p
- hsa-miR-6881-3p
- hsa-miR-1255b-2-3p
- hsa-miR-5581-3p
- hsa-let-7f-2-3p
- hsa-miR-1185-1-3p
- hsa-miR-190a-3p
- hsa-miR-218-5p
- hsa-miR-586
- hsa-miR-4659b-3p
- hsa-miR-6875-3p
- hsa-miR-6792-3p
- hsa-miR-6728-3p
- hsa-miR-3692-5p
- hsa-miR-9-5p
- hsa-miR-338-3p
- hsa-miR-1185-2-3p
- hsa-miR-4691-5p
- hsa-miR-670-3p
- hsa-miR-6773-3p
- hsa-miR-4659a-3p
- hsa-miR-5699-3p
- hsa-miR-1278
- hsa-miR-4686
- hsa-miR-26b-5p
- hsa-miR-7111-3p
- hsa-miR-4662a-5p
- hsa-miR-4421
- hsa-miR-6071
- hsa-miR-101-3p
- hsa-miR-493-5p
- hsa-miR-1277-5p
- hsa-miR-448
- hsa-miR-4778-3p
- hsa-miR-8485
- hsa-miR-634
- hsa-miR-5011-5p
- hsa-miR-6780a-3p
- hsa-miR-6757-3p
- hsa-miR-1226-3p
- hsa-miR-4666a-5p
- hsa-miR-1228-3p
- hsa-miR-144-3p
- hsa-miR-6748-3p
- hsa-miR-8064
- hsa-miR-93-3p
- hsa-miR-215-5p
- hsa-miR-362-3p
- hsa-miR-1238-3p
- hsa-miR-617
- hsa-miR-5193
- hsa-miR-365b-5p
- hsa-miR-365a-5p
- hsa-miR-5589-5p
- hsa-miR-329-3p
- hsa-miR-4731-5p
- hsa-miR-1260b
- hsa-miR-3140-3p
